cardiac ventricle development
Danio rerio, Gene Ontology annotations

The process whose specific outcome is the progression of a cardiac ventricle over time, from its formation to the mature structure. A cardiac ventricle receives blood from a cardiac atrium and pumps it out of the heart.

Identifier: GO:0003231
Parent terms: is a cardiac chamber development
Child terms with annotated genes: cardiac ventricle morphogenesis (10)
Aspect: biological process
Evidence codes: IBA biological aspect of ancestor; IGI genetic interaction; IMP mutant phenotype

Genes annotated directly (11):
- dnajb6b (DnaJ heat shock protein family (Hsp40) member B6b): acts upstream of or within, IGI with ZFIN:ZDB-CRISPR-221208-2, ZFIN:ZDB-GENO-210317-1 PMID:35481478
- myh7 (myosin heavy chain 7): acts upstream of or within, IGI with ZFIN:ZDB-CRISPR-221207-1 PMID:35463789
- nkx2-5 (NK2 homeobox 5): acts upstream of or within, IMP PMID:25536398
- myh7l (myosin heavy chain 7-like): acts upstream of or within, IGI with ZFIN:ZDB-CRISPR-221207-1 PMID:35463789
- sap130a (Sin3A associated protein 130 a): acts upstream of or within, IMP PMID:28530678
- smo (smoothened, frizzled class receptor): acts upstream of or within, IMP PMID:21558385
- tmem65 (transmembrane protein 65): acts upstream of or within, IMP PMID:26403541 | involved in, IMP PMID:26403541; IBA
- smarca5 (SNF2 related chromatin remodeling ATPase 5): acts upstream of or within, IMP PMID:25517466
- tmem87b (transmembrane protein 87B): acts upstream of or within, IMP PMID:24694933
- myh9b (myosin, heavy chain 9b, non-muscle): acts upstream of or within, IGI with ZFIN:ZDB-CRISPR-221208-3, ZFIN:ZDB-GENO-210317-1 PMID:35481478; IGI with ZFIN:ZDB-GENO-240312-24 PMID:35481478
- bag3 (BAG cochaperone 3): acts upstream of or within, IMP PMID:35481478

Further genes annotated to more specific terms (10):
- arnt2 (aryl hydrocarbon receptor nuclear translocator 2)
- fgf8a (fibroblast growth factor 8a)
- fhl1a (four and a half LIM domains 1a)
- hace1 (HECT domain and ankyrin repeat containing E3 ubiquitin protein ligase 1)
- klf2a (KLF transcription factor 2a)
- ltbp3 (latent transforming growth factor beta binding protein 3)
- mstnb (myostatin b)
- mybpc3 (myosin binding protein C3)
- rbfox2 (RNA binding fox-1 homolog 2)
- tbx5a (T-box transcription factor 5a)
